response to fenofibrate
Mus musculus, Gene Ontology annotations

Any process that results in a change in state or activity of a cell or an organism (in terms of movement, secretion, enzyme production, gene expression, etc.) as a result of a fenofibrate stimulus.

Identifier: GO:1901557
Parent terms: is a response to ether; is a response to ketone
Aspect: biological process
Evidence codes: IDA direct assay; IEA electronic annotation

Genes annotated directly (2):
- Abcb4 (ATP-binding cassette, sub-family B member 4): involved in, IDA PMID:8615769
- Ucp3 (uncoupling protein 3 (mitochondrial, proton carrier)): involved in, IEA
